microRNA set: negative regulation of T cell activation (GO:0050868)
Species: Homo sapiens
Database: miEAA, GO Annotations mature

microRNAs (2):
- hsa-miR-181c-5p
- hsa-miR-27a-3p
